Phenotype: abnormal development of cranial skeleton
Species: Xenopus laevis
Database: Xenbase phenotype annotations
Description: An abnormal development of the cranial skeleton.
Identifier: XPO:0132182

Genes whose perturbation gives this phenotype (2):
- hmga2.S (high mobility group AT-hook 2 S homeolog): morpholino injection PMID:26806704
- hmga2.L (high mobility group AT-hook 2 L homeolog): morpholino injection PMID:26806704
